Organism: Homo sapiens
Source: DSigDB
Evidence: text mining of abstracts

Genes named with it (9):
- ARSA (arylsulfatase A): PMID 22137514, 22692326, 22315328, 22542876, 21159024, 24444991
- CD6 (CD6 molecule): PMID 20304352, 20560386, 20960906, 20236099, 23592605, 22338867
- FLVCR1 (FLVCR choline and heme transporter 1): PMID 21658722, 24341324, 24327987, 20850351, 22148091, 23342206
- GINS1 (GINS complex subunit 1): PMID 21185688, 24106815, 23648056, 24498784, 24882606
- IL6 (interleukin 6): PMID 22760836, 23306715, 23492458, 22169370, 21688658, 23514874
- PGAP1 (post-GPI attachment to proteins inositol deacylase 1): PMID 24015125, 20304352, 24665247, 24565092, 20434097, 20236099
- PLXNA3 (plexin A3): PMID 24880194, 21693469, 21955830, 22443231, 20707248
- RHOD (ras homolog family member D): PMID 20634030, 19953610, 24431385, 22114900, 22024157
- TNF (tumor necrosis factor): PMID 21596868, 23492458, 24525631, 22169370, 21688658

Compound: ROPIVACAINE HYDROCHLORIDE MONOHYDRATE
